Abnormality of the thoracic cavity
Homo sapiens, Human Phenotype Ontology gene annotations

Identifier: HP:0045027
Parent terms: is a Phenotypic abnormality
Child terms with annotated genes: Abnormal mediastinum morphology (54)

Genes with this phenotype in their diseases (7):
- DNAJC21 (DnaJ heat shock protein family (Hsp40) member C21): Shwachman-Diamond syndrome (ORPHA:811, occasional)
- EFEMP2 (EGF-like fibulin extracellular matrix protein 2): Autosomal recessive cutis laxa type 1 (ORPHA:90349, frequent)
- EFL1 (elongation factor like GTPase 1): Shwachman-Diamond syndrome (ORPHA:811, occasional)
- FBLN5 (fibulin 5): Autosomal recessive cutis laxa type 1 (ORPHA:90349, frequent)
- GNPTAB (N-acetylglucosamine-1-phosphate transferase subunits alpha and beta): Mucolipidosis type II (ORPHA:576, frequent)
- LTBP1 (latent transforming growth factor beta binding protein 1): Autosomal recessive cutis laxa type 1 (ORPHA:90349, frequent)
- SBDS (SBDS ribosome maturation factor): Shwachman-Diamond syndrome (ORPHA:811, occasional)

Further genes annotated to more specific terms (54):
- P4HA2 (prolyl 4-hydroxylase subunit alpha 2)
- TERT (telomerase reverse transcriptase)
- BCL10 (BCL10 immune signaling adaptor)
- BRD4 (bromodomain containing 4)
- AKT1 (AKT serine/threonine kinase 1)
- EWSR1 (EWS RNA binding protein 1)
- BIRC3 (baculoviral IAP repeat containing 3)
- WT1 (WT1 transcription factor)
- IGH (immunoglobulin heavy locus)
- NAB2 (NGFI-A binding protein 2)
- NF2 (NF2, moesin-ezrin-radixin like (MERLIN) tumor suppressor)
- PTCRA (pre T cell antigen receptor alpha)
- FOXP1 (forkhead box P1)
- SDHA (succinate dehydrogenase complex flavoprotein subunit A)
- MALT1 (MALT1 paracaspase)
- BTNL2 (butyrophilin like 2)
- SMARCB1 (SWI/SNF related BAF chromatin remodeling complex subunit B1)
- NCF2 (neutrophil cytosolic factor 2)
- ALK (ALK receptor tyrosine kinase)
- TRAF7 (TNF receptor associated factor 7)
- RHBDF2 (rhomboid 5 homolog 2)
- BAP1 (BRCA1 associated deubiquitinase 1)
- PDGFB (platelet derived growth factor subunit B)
- HLA-B (major histocompatibility complex, class I, B)
- NUTM1 (NUT midline carcinoma family member 1)
- PTPN22 (protein tyrosine phosphatase non-receptor type 22)
- SUFU (SUFU negative regulator of hedgehog signaling)
- HLA-DPB1 (major histocompatibility complex, class II, DP beta 1)
- BCL2 (BCL2 apoptosis regulator)
- IRF1 (interferon regulatory factor 1)
- NCF4 (neutrophil cytosolic factor 4)
- BCL6 (BCL6 transcription repressor)
- SDHB (succinate dehydrogenase complex iron sulfur subunit B)
- CYBA (cytochrome b-245 alpha chain)
- AGR2 (anterior gradient 2, protein disulphide isomerase family member)
- IRF4 (interferon regulatory factor 4)
- STAT6 (signal transducer and activator of transcription 6)
- SDHC (succinate dehydrogenase complex subunit C)
- CYBC1 (cytochrome b-245 chaperone 1)
- PIK3CA (phosphatidylinositol-4,5-bisphosphate 3-kinase catalytic subunit alpha)
- HLA-DRB1 (major histocompatibility complex, class II, DR beta 1)
- PIK3CG (phosphatidylinositol-4,5-bisphosphate 3-kinase catalytic subunit gamma)
- EIF2AK4 (eukaryotic translation initiation factor 2 alpha kinase 4)
- SMARCE1 (SWI/SNF related BAF chromatin remodeling complex subunit E1)
- NCF1 (neutrophil cytosolic factor 1)
- MAGT1 (magnesium transporter 1)
- RASGRP1 (RAS guanyl releasing protein 1)
- PRKCD (protein kinase C delta)
- CYBB (cytochrome b-245 beta chain)
- PORCN (porcupine O-acyltransferase)
- TRAF3 (TNF receptor associated factor 3)
- GLMN (glomulin)
- CD4 (CD4 molecule)
- SMO (smoothened, frizzled class receptor)
